# negative regulation of receptor-mediated endocytosis (GO:0048261)

Organism: Homo sapiens
Source: miEAA, GO Annotations indirect mature

microRNAs (192):
hsa-miR-1-3p hsa-miR-101-3p hsa-miR-101-5p hsa-miR-103a-3p hsa-miR-10a-5p hsa-miR-10b-5p hsa-miR-1178-5p hsa-miR-1183 hsa-miR-1184 hsa-miR-1205 hsa-miR-1207-5p hsa-miR-122-5p hsa-miR-1238-3p hsa-miR-124-3p hsa-miR-1276 hsa-miR-128-3p hsa-miR-132-3p hsa-miR-1343-5p hsa-miR-136-5p hsa-miR-142-3p hsa-miR-142-5p hsa-miR-144-3p hsa-miR-145-5p hsa-miR-146a-5p hsa-miR-155-5p
hsa-miR-16-1-3p hsa-miR-17-3p hsa-miR-181a-5p hsa-miR-181b-5p hsa-miR-181c-5p hsa-miR-181d-5p hsa-miR-183-3p hsa-miR-18a-5p hsa-miR-18b-5p hsa-miR-194-5p hsa-miR-205-5p hsa-miR-2110 hsa-miR-2115-3p hsa-miR-219a-2-3p hsa-miR-219b-3p hsa-miR-224-5p hsa-miR-300 hsa-miR-3074-5p hsa-miR-30a-5p hsa-miR-30b-5p hsa-miR-30c-5p hsa-miR-30d-5p hsa-miR-30e-5p hsa-miR-3121-3p hsa-miR-3150a-3p
hsa-miR-3158-5p hsa-miR-3163 hsa-miR-3175 hsa-miR-3185 hsa-miR-3190-5p hsa-miR-320a-3p hsa-miR-335-5p hsa-miR-339-5p hsa-miR-34a-3p hsa-miR-34a-5p hsa-miR-361-5p hsa-miR-3612 hsa-miR-3613-3p hsa-miR-3615 hsa-miR-3622b-5p hsa-miR-3646 hsa-miR-365a-3p hsa-miR-365b-3p hsa-miR-3662 hsa-miR-3665 hsa-miR-3672 hsa-miR-3686 hsa-miR-3688-5p hsa-miR-369-3p hsa-miR-374a-3p
hsa-miR-374a-5p hsa-miR-374b-5p hsa-miR-374c-5p hsa-miR-376c-3p hsa-miR-381-3p hsa-miR-3925-3p hsa-miR-3926 hsa-miR-3934-5p hsa-miR-3941 hsa-miR-425-3p hsa-miR-4252 hsa-miR-4258 hsa-miR-4260 hsa-miR-4262 hsa-miR-4267 hsa-miR-4271 hsa-miR-4289 hsa-miR-4307 hsa-miR-4311 hsa-miR-4421 hsa-miR-4423-3p hsa-miR-4432 hsa-miR-4452 hsa-miR-4477a hsa-miR-448
hsa-miR-4486 hsa-miR-4496 hsa-miR-450a-2-3p hsa-miR-451b hsa-miR-452-3p hsa-miR-4643 hsa-miR-4649-5p hsa-miR-466 hsa-miR-4672 hsa-miR-4684-5p hsa-miR-4691-5p hsa-miR-4696 hsa-miR-4720-3p hsa-miR-4729 hsa-miR-4735-3p hsa-miR-4736 hsa-miR-4760-3p hsa-miR-4763-3p hsa-miR-4768-5p hsa-miR-4773 hsa-miR-4786-5p hsa-miR-4789-3p hsa-miR-4793-3p hsa-miR-483-3p hsa-miR-486-5p
hsa-miR-488-3p hsa-miR-5007-3p hsa-miR-508-5p hsa-miR-510-3p hsa-miR-5195-3p hsa-miR-542-3p hsa-miR-548as-3p hsa-miR-548c-3p hsa-miR-548g-3p hsa-miR-548s hsa-miR-5572 hsa-miR-5583-3p hsa-miR-5587-5p hsa-miR-5689 hsa-miR-5692b hsa-miR-5692c hsa-miR-5699-3p hsa-miR-570-3p hsa-miR-5700 hsa-miR-574-3p hsa-miR-576-5p hsa-miR-582-5p hsa-miR-583 hsa-miR-586 hsa-miR-593-3p
hsa-miR-6124 hsa-miR-624-3p hsa-miR-650 hsa-miR-6504-3p hsa-miR-651-3p hsa-miR-6512-3p hsa-miR-6513-3p hsa-miR-652-3p hsa-miR-655-3p hsa-miR-661 hsa-miR-664a-3p hsa-miR-670-3p hsa-miR-6717-5p hsa-miR-6720-5p hsa-miR-6729-5p hsa-miR-6732-3p hsa-miR-6749-3p hsa-miR-6763-5p hsa-miR-6792-3p hsa-miR-6810-5p hsa-miR-6818-3p hsa-miR-6825-5p hsa-miR-6833-3p hsa-miR-6849-3p hsa-miR-6857-5p
hsa-miR-6864-3p hsa-miR-6873-3p hsa-miR-6895-3p hsa-miR-7150 hsa-miR-7152-5p hsa-miR-766-3p hsa-miR-769-5p hsa-miR-7703 hsa-miR-7854-3p hsa-miR-8053 hsa-miR-8060 hsa-miR-8069 hsa-miR-885-5p hsa-miR-889-3p hsa-miR-939-3p hsa-miR-939-5p hsa-miR-98-5p
